Organism: Homo sapiens
Source: Harmonizome dataset Rummagene Transcription Factor Associations 2026
Set type: transcription factor
Association: gene-transcription factor associations from automated text-mining of biomedical literature
Measurement: association by text-mining

Genes (25):
ATF7, BNIP3, CALR, CCL19, CD151, CXCR5, DDR1, ENPP2, FAAH, FFAR1, HAMP, HDAC3, HRH2, LAMP1, MAP2K1, MAP4K4, MLLT3, NKX2-1, PDE1A, PDPK1, PRDX2, PTPN1, SMS, SPON1, TRPV2

Gene set: PMC11307286-ao4c01308_si_001.pdf-13-MSC-AS1_MSC
Study: PMC11307286
